Organism: Homo sapiens
Source: miEAA, miRTarBase mature

microRNAs (5):
hsa-miR-200c-3p hsa-miR-335-5p hsa-miR-5692a hsa-miR-26b-5p hsa-miR-106b-3p

microRNA set: LRP1B
